Compound: PD132992
Species: Homo sapiens
Database: Probes & Drugs

Targets (8):
- CYP1A2 (cytochrome P450 family 1 subfamily A member 2): biochemical pActivity 4.8
- CYP2C19 (cytochrome P450 family 2 subfamily C member 19): biochemical pActivity 5.7
- CYP2C9 (cytochrome P450 family 2 subfamily C member 9): biochemical pActivity 5.6
- CYP2D6 (cytochrome P450 family 2 subfamily D member 6 (gene/pseudogene)): biochemical pActivity 4.6
- CYP3A4 (cytochrome P450 family 3 subfamily A member 4): biochemical pActivity 4.8
- GRIN1 (glutamate ionotropic receptor NMDA type subunit 1): cellular pActivity 6.6
- GRIN2B (glutamate ionotropic receptor NMDA type subunit 2B): cellular pActivity 6.6
- LEF: biochemical pActivity 4.6
